# Pheochromocytoma, Extra-Adrenal

Organism: Homo sapiens
Source: DisGeNET, all sources
Class: Neoplastic Process

Score 0.3 or more (16):
- SDHB (succinate dehydrogenase complex iron sulfur subunit B)
- SDHD (succinate dehydrogenase complex subunit D)
- RET (ret proto-oncogene)
- VHL (von Hippel-Lindau tumor suppressor)
- MAX (MYC associated transcriptional regulator X)
- KIF1B (kinesin family member 1B)
- TMEM127 (transmembrane protein 127)
- CHGA (chromogranin A)
- COMT (catechol-O-methyltransferase)
- DBH (dopamine beta-hydroxylase)
- DDC (dopa decarboxylase)
- GDNF (glial cell derived neurotrophic factor)
- MAOA (monoamine oxidase A)
- MAOB (monoamine oxidase B)
- NF1 (neurofibromin 1)
- TH (tyrosine hydroxylase)

Score 0.1 to 0.3 (7):
SDHC, DLST, FH, MDH2, SDHA, SLC25A11, SDHAF2

Score below 0.1, mostly text-mined (15):
SARDH, SORD, SDS, ADCYAP1, ADCYAP1R1, CRH, ERBB2, UTS2R, PNMT, POMC, SCTR, VIP, VIPR1, VIPR2, UTS2

UMLS: C1257877
